Organism: Mus musculus
Source: miEAA, NPInter mature

microRNAs (1):
mmu-miR-224-5p

microRNA set: Ppwd1
